cytoskeletal anchoring at nuclear membrane
Homo sapiens, Harmonizome dataset GO Biological Process Annotations 2015

The process in which cytoskeletal filaments are directly or indirectly linked to the nuclear membrane. (Gene Ontology, GO_0090286)

Link: http://amigo.geneontology.org/amigo/term/GO:0090286
Set type: biological process

Genes (8):
- SYNE3 (spectrin repeat containing nuclear envelope family member 3)
- SUN3 (Sad1 and UNC84 domain containing 3)
- SUN5 (Sad1 and UNC84 domain containing 5)
- SUN2 (Sad1 and UNC84 domain containing 2)
- SYNE2 (spectrin repeat containing nuclear envelope protein 2)
- SPAG4 (sperm associated antigen 4)
- SUN1 (Sad1 and UNC84 domain containing 1)
- SYNE1 (spectrin repeat containing nuclear envelope protein 1)
